# rRNA 3'-end processing

Organism: Sus scrofa
Source: Gene Ontology annotations
Aspect: biological process
Evidence codes: IBA biological aspect of ancestor

Any process involved in forming the mature 3' end of an rRNA molecule.

Genes annotated directly (3):
- A0A8W4FMS6: involved in, IBA
- REXO1 (RNA exonuclease 1 homolog): involved in, IBA
- REXO5 (RNA exonuclease 5): involved in, IBA

Further genes annotated to more specific terms (12):
- A0A287A5G4
- ERI1 (exoribonuclease 1)
- ERI2 (ERI1 exoribonuclease family member 2)
- ERI3 (ERI1 exoribonuclease family member 3)
- EXOSC1 (exosome component 1)
- EXOSC10 (exosome component 10)
- EXOSC2 (exosome component 2)
- EXOSC3 (exosome component 3)
- EXOSC7 (exosome component 7)
- EXOSC8 (exosome component 8)
- EXOSC9 (exosome component 9)
- RPS21 (ribosomal protein S21)

Identifier: GO:0031125
Synonyms: rRNA 3' end processing
Parent terms: is a rRNA processing; is a RNA 3'-end processing
Child terms with annotated genes: endonucleolytic cleavage to generate mature 3'-end of SSU-rRNA from (SSU-rRNA, 5.8S rRNA, LSU-rRNA) (1); exonucleolytic trimming to generate mature 3'-end of 5.8S rRNA from tricistronic rRNA transcript (SSU-rRNA, 5.8S rRNA, LSU-rRNA) (11)
